Organism: Homo sapiens
Source: miEAA, NPInter mature

microRNAs (7):
hsa-miR-5590-3p hsa-miR-186-3p hsa-miR-296-3p hsa-miR-340-5p hsa-miR-142-3p hsa-miR-106a-3p hsa-miR-299-3p

microRNA set: RP11-61A14.2
